Organism: Homo sapiens
Source: Harmonizome dataset Pathway Commons Protein-Protein Interactions
Set type: interacting protein
Association: protein-protein associations from low-throughput or high-throughput protein-protein interaction data
Measurement: association by data aggregation

Genes (81):
H2AC14, E2F1, DAZAP2, H4C6, H2BC26, FHIT, HDAC1, ALX4, PIAS4, NARF, H3-4, H2AZ1, H2BC15, STAT5A, H2BC9, TCF4, TLE2, H2AC19, TLE4, SMAD1, TLE5, TLE6, UBTF, KPNA1, DPYSL2,
MITF, SMAD4, SMAD3, H2AC7, DACT1, H2BC13, NRARP, H2BC3, CTBP2, KMT5A, H3C2, H2AC6, UBC, IGF1R, RNF14, SUMO2, ZBTB3, TLE3, H2AC20, RUVBL1, CTBP1, H2BC14, HINT1, CTNNB1, PITX2,
GSK3B, H3-3A, TLE1, H2AX, SMAD2, H2BC17, H2BC1, RUNX2, KPNA2, EGR1, HDAC3, HDAC2, H2BC11, CDX1, H2AC4, NOTCH1, SMAD7, H2AB1, H3C15, EP300, ALYREF, CSNK2A1, HDAC8, H2BC7, NLK,
H2BC5, H2BC21, H2BC12, MYB, VDR, H2BC12L

Set: LEF1
lymphoid enhancer-binding factor 1. This gene encodes a transcription factor belonging to a family of proteins that share homology with the high mobility group protein-1. The protein encoded by this gene can bind to a functionally important site in the T-cell receptor-alpha enhancer, thereby conferring maximal enhancer activity. This transcription factor is involved in the Wnt signaling pathway, and it may function in hair cell differentiation and follicle morphogenesis. Mutations in this gene have been found in somatic sebaceous tumors. This gene has also been linked to other cancers, including androgen-independent prostate cancer. Alternative splicing results in multiple transcript variants. [provided by RefSeq, Oct 2009] (NCBI Entrez Gene Database, 51176)
Link: http://www.ncbi.nlm.nih.gov/gene/51176
